mmu-miR-7227-5p
Mus musculus, DIANA-TarBase v9

Targets supported by HITS-CLIP (4):
Rab3gap1 Epha4 Mlec Nfkb1
